# negative regulation of barbed-end actin filament capping

Organism: Homo sapiens
Source: Gene Ontology annotations
Aspect: biological process
Evidence codes: IBA biological aspect of ancestor; IDA direct assay; IEA electronic annotation; ISS sequence or structural similarity

Any process that stops, prevents or reduces the frequency, rate or extent of barbed-end actin filament capping.

Genes annotated directly (4):
- CARMIL1 (capping protein regulator and myosin 1 linker 1): involved in, ISS; IEA
- CARMIL2 (capping protein regulator and myosin 1 linker 2): involved in, IDA PMID:26466680
- CRACD (capping protein inhibiting regulator of actin dynamics): involved in, IDA PMID:30361697; IBA
- WASHC2C (WASH complex subunit 2C): involved in, IDA PMID:20498093

Identifier: GO:2000813
Synonyms: negative regulation of barbed-end actin capping activity; negative regulation of barbed-end F-actin capping activity; negative regulation of plus-end actin filament capping activity; negative regulation of plus-end F-actin capping activity
Parent terms: is a positive regulation of actin filament depolymerization; is a positive regulation of actin filament polymerization; is a negative regulation of cellular component organization; is a regulation of barbed-end actin filament capping
Regulates: negatively regulates barbed-end actin filament capping
